Organism: Homo sapiens
Source: Harmonizome dataset CTD Gene-Disease Associations
Set type: disease
Association: gene-disease associations by manual literature curation
Measurement: association by literature curation

Genes (122):
DRD4, SLC6A3, DRD2, PRL, DRD1, TH, CYP2D6, HTR2C, BDNF, CYP3A4, FOS, MAOB, NUPR1, CDK5, SLC6A4, DRD3, CASP3, GRIK2, NR3C1, ARC, NPY, EGR1, HMGCS1, SLC22A2, GSK3B,
FOSB, CYP2C19, HOMER1, HTR2A, KCNH2, GDPD3, GRIA1, CYP2C9, CREB1, CTNNB1, INHA, NFKB1, CAMK4, NR0B2, DEPP1, PENK, DBH, HTR1A, RELN, BCL2, CRH, RELA, TNF, PPP3CA, MAOA,
FNDC4, SLC17A7, JUN, MAPK1, CAT, POMC, GDNF, INHBE, NTRK2, GAD1, ADORA2A, GRIN2B, CALM2, SLC2A3, TAGLN, JUND, GRM1, GAD2, GABRA1, MAPK3, SERPINA3, WIPI1, GRIA2, GNAI2, FABP1,
ASAH1, ASNS, CCND1, CCND3, BAX, PCSK1N, OPRM1, MAPK8, EYA2, INS, SYT4, SLC6A2, EFNB3, RAB12, HTR1B, AKT1, RGS4, BET1L, SOD1, GAL, HSP90AA1, CASP7, PLCB1, GFAP, SLC18A2,
GRIK5, PPP1R1B, RASGRF1, DENND10, SLC17A6, NR3C2, NPTX2, GRK6, GNAI3, HES5, JUNB, PLP1, PDE4A, ATP6V1B2, IL6, GRIN2A, CRY1, STX4, SERPINI1, PPM1B, DUSP1, ADCY5

Gene list: Tic Disorders
Link: http://ctdbase.org/detail.go?type=disease&acc=MESH:D013981
